NSL complex
Homo sapiens, Enrichr library Jensen COMPARTMENTS

Set type: proteins located in a subcellular compartment
Resource: http://compartments.jensenlab.org/

Genes (59):
ANKRD2, APP, BCL3, BEST1, BTK, CEP70, CMTR2, CPSF4, ELOVL4, GTF2B, H4C1, H4C11, H4C12, H4C13, H4C14, H4C15, H4C16, H4C2, H4C3, H4C4, H4C5, H4C6, H4C8, H4C9, HCFC1,
HOXA9, HOXD13, IMMT, JTB, KANSL1, KANSL2, KANSL3, KAT5, KAT6A, KAT8, LDHA, LIPE, LIX1, MAGEA3, MATK, MCRS1, MOCS2, MSL2, NANS, NSD1, NUP98, OPA1, PHF23, PHGDH, RBBP5,
SGO1, SHC2, SNAI1, SPG7, TBP, TCHP, TIMM8A, TMEM54, WDR5
